CDC14B
Homo sapiens, Harmonizome dataset Pathway Commons Protein-Protein Interactions

cell division cycle 14B. The protein encoded by this gene is a member of the dual specificity protein tyrosine phosphatase family. This protein is highly similar to Saccharomyces cerevisiae Cdc14, a protein tyrosine phosphatase involved in the exit of cell mitosis and initiation of DNA replication, which suggests the role in cell cycle control. This protein has been shown to interact with and dephosphorylates tumor suppressor protein p53, and is thought to regulate the function of p53. Alternative splice of this gene results in 3 transcript variants encoding distinct isoforms. [provided by RefSeq, Jul 2008] (NCBI Entrez Gene Database, 8555)

Link: http://www.ncbi.nlm.nih.gov/gene/8555
Set type: interacting protein
Association: protein-protein associations from low-throughput or high-throughput protein-protein interaction data
Measurement: association by data aggregation

Genes (13):
- CASKIN1 (CASK interacting protein 1)
- CENPF (centromere protein F)
- FZR1 (fizzy and cell division cycle 20 related 1)
- GRB7 (growth factor receptor bound protein 7)
- NCAPG (non-SMC condensin I complex subunit G)
- NUMA1 (nuclear mitotic apparatus protein 1)
- NUP98 (nucleoporin 98 and 96 precursor)
- PPID (peptidylprolyl isomerase D)
- SH3GL3 (SH3 domain containing GRB2 like 3, endophilin A3)
- SIRT2 (sirtuin 2)
- SKP2 (S-phase kinase associated protein 2)
- SMARCA4 (SWI/SNF related BAF chromatin remodeling complex subunit ATPase 4)
- TP53 (tumor protein p53)
